Disease: autosomal recessive spastic paraplegia type 76
Species: Homo sapiens
Database: GenCC gene-disease validity submissions
Identifier: MONDO:0014827

Genes (1):
- CAPN1 (calpain 1): strong (autosomal recessive, Ambry Genetics); strong (autosomal recessive, Labcorp Genetics (formerly Invitae)) PMID:27153400 PMID:27320912; supportive (autosomal recessive, Orphanet) PMID:27153400
